FGF8 (Homo sapiens): relations recorded in curated interaction databases

FGF8 interacts with AATF (IntAct/BioGRID) [PMID 28514442, 33961781]; ANKHD1 (IntAct/BioGRID) [PMID 28514442, 33961781]; ANKRD17 (IntAct/BioGRID) [PMID 28514442, 33961781]; AP3B1 (IntAct/BioGRID) [PMID 28514442, 33961781]; AR (BIND) [PMID 12140757]; ARK2N (IntAct/BioGRID) [PMID 28514442, 33961781]; BMS1 (IntAct/BioGRID) [PMID 28514442, 33961781]; BRIX1 (IntAct/BioGRID) [PMID 28514442, 33961781]; C17orf75 (IntAct/BioGRID) [PMID 28514442]; CDK11B (IntAct/BioGRID) [PMID 28514442]; CDK12 (IntAct/BioGRID) [PMID 28514442]; CEBPZ (IntAct/BioGRID) [PMID 28514442, 33961781]; CHERP (IntAct/BioGRID) [PMID 28514442]; CWC22 (IntAct/BioGRID) [PMID 28514442, 33961781]; DAP3 (IntAct/BioGRID) [PMID 28514442, 33961781]; DAXX (IntAct/BioGRID) [PMID 28514442]; DDX10 (IntAct/BioGRID) [PMID 28514442]; DDX18 (IntAct/BioGRID) [PMID 28514442, 33961781]; DDX21 (IntAct/BioGRID) [PMID 28514442]; DDX24 (IntAct/BioGRID) [PMID 28514442, 33961781]; DDX31 (IntAct/BioGRID) [PMID 28514442, 33961781]; DDX51 (IntAct/BioGRID) [PMID 28514442, 33961781]; DDX54 (IntAct/BioGRID) [PMID 28514442, 33961781]; DDX55 (IntAct/BioGRID) [PMID 28514442, 33961781]; DDX56 (IntAct/BioGRID) [PMID 28514442, 33961781].
FGF8 interacts with DHX30 (IntAct/BioGRID) [PMID 28514442, 33961781]; DHX36 (IntAct/BioGRID) [PMID 28514442, 33961781]; DHX57 (IntAct/BioGRID) [PMID 28514442, 33961781]; DKC1 (IntAct/BioGRID) [PMID 28514442]; FAM91A1 (IntAct/BioGRID) [PMID 28514442, 33961781]; FGFR1 (IntAct/DIP/BioGRID/HPRD) [PMID 10574949, 18199118, 22244757, 25241761]; FGFR2 (IntAct/BioGRID/HPRD) [PMID 8663044, 18199118, 25241761]; FGFR3 (IntAct/DIP/BioGRID/HPRD) [PMID 10574949, 22244757]; FGFR4 (HPRD) [PMID 10736564]; GLYR1 (IntAct/BioGRID) [PMID 28514442]; GTPBP4 (IntAct/BioGRID) [PMID 28514442]; H1-6 (IntAct/BioGRID) [PMID 28514442, 33961781]; H2AX (IntAct/BioGRID) [PMID 28514442, 33961781]; IFT172 (IntAct/BioGRID) [PMID 28514442, 33961781]; IFT52 (IntAct/BioGRID) [PMID 28514442, 33961781]; IFT57 (IntAct/BioGRID) [PMID 28514442, 33961781]; IFT70A (IntAct/BioGRID) [PMID 28514442, 33961781]; IFT74 (IntAct/BioGRID) [PMID 28514442, 33961781]; IFT80 (IntAct/BioGRID) [PMID 28514442, 33961781]; IFT81 (IntAct/BioGRID) [PMID 28514442, 33961781]; IFT88 (IntAct/BioGRID) [PMID 28514442, 33961781]; KRR1 (IntAct/BioGRID) [PMID 28514442]; LARP1 (IntAct/BioGRID) [PMID 28514442]; MOV10 (IntAct/BioGRID) [PMID 28514442]; MPHOSPH10 (IntAct/BioGRID) [PMID 28514442].
FGF8 interacts with MRPL10 (IntAct/BioGRID) [PMID 28514442]; MRPL40 (IntAct/BioGRID) [PMID 28514442]; MRPL45 (IntAct/BioGRID) [PMID 28514442]; MRPL52 (IntAct/BioGRID) [PMID 28514442, 33961781]; MRPS24 (BioGRID) [PMID 33961781]; MRPS30 (IntAct/BioGRID) [PMID 28514442]; MRPS35 (IntAct/BioGRID) [PMID 28514442, 33961781]; MRPS9 (IntAct/BioGRID) [PMID 28514442, 33961781]; MYBBP1A (IntAct/BioGRID) [PMID 28514442]; NAT10 (IntAct/BioGRID) [PMID 28514442]; NKAPD1 (IntAct/BioGRID) [PMID 28514442]; NOA1 (IntAct/BioGRID) [PMID 28514442, 33961781]; NOC2L (IntAct/BioGRID) [PMID 28514442, 33961781]; NOC3L (IntAct/BioGRID) [PMID 28514442, 33961781]; NOL8 (IntAct/BioGRID) [PMID 28514442, 33961781]; NSA2 (IntAct/BioGRID) [PMID 28514442]; NSUN4 (IntAct/BioGRID) [PMID 28514442, 33961781]; NVL (IntAct/BioGRID) [PMID 28514442, 33961781]; PDCD11 (IntAct/BioGRID) [PMID 28514442, 33961781]; PPAN (IntAct/BioGRID) [PMID 28514442]; PRR3 (IntAct/BioGRID) [PMID 28514442, 33961781]; PTCD3 (IntAct/BioGRID) [PMID 28514442]; PTX3 (BioGRID) [PMID 25912421]; PUM3 (IntAct/BioGRID) [PMID 28514442, 33961781]; PURA (BioGRID) [PMID 33961781].
FGF8 interacts with PWP2 (IntAct/BioGRID) [PMID 28514442, 33961781]; RBM19 (IntAct/BioGRID) [PMID 28514442, 33961781]; RBM28 (BioGRID) [PMID 33961781]; RBMS1 (IntAct/BioGRID) [PMID 28514442]; REXO4 (IntAct/BioGRID) [PMID 28514442]; RPL26L1 (IntAct/BioGRID) [PMID 28514442, 33961781]; RPS15 (IntAct/BioGRID) [PMID 28514442, 33961781]; RPS16 (IntAct/BioGRID) [PMID 28514442, 33961781]; RPS3 (IntAct/BioGRID) [PMID 28514442]; RPS3A (IntAct/BioGRID) [PMID 28514442]; RRP12 (IntAct/BioGRID) [PMID 28514442]; RRP8 (IntAct/BioGRID) [PMID 28514442, 33961781]; RSBN1 (BioGRID) [PMID 33961781]; SDAD1 (IntAct/BioGRID) [PMID 28514442]; SRPK1 (IntAct/BioGRID) [PMID 28514442, 33961781]; STRBP (IntAct/BioGRID) [PMID 28514442, 33961781]; TRIM71 (IntAct/BioGRID) [PMID 28514442, 33961781]; TRMT1L (IntAct/BioGRID) [PMID 28514442, 33961781]; UPF1 (IntAct/BioGRID) [PMID 28514442]; URB1 (IntAct/BioGRID) [PMID 28514442, 33961781]; VANGL1 (IntAct/BioGRID) [PMID 28514442, 33961781]; VANGL2 (IntAct/BioGRID) [PMID 28514442, 33961781]; WDR11 (IntAct/BioGRID) [PMID 28514442, 33961781]; WDR3 (IntAct/BioGRID) [PMID 28514442, 33961781]; WDR36 (IntAct/BioGRID) [PMID 28514442, 33961781].
FGF8 interacts with XRN1 (IntAct/BioGRID) [PMID 28514442, 33961781]; YTHDC2 (IntAct/BioGRID) [PMID 28514442, 33961781]; ZC3H8 (IntAct/BioGRID) [PMID 28514442, 33961781]; ZCRB1 (IntAct/BioGRID) [PMID 28514442, 33961781]; ZFR (IntAct/BioGRID) [PMID 28514442, 33961781].